respiratory system process
Gallus gallus, Gene Ontology annotations

A process carried out by the organs or tissues of the respiratory system. The respiratory system is an organ system responsible for respiratory gaseous exchange.

Identifier: GO:0003016
Synonyms: respiratory gaseous exchange
Parent terms: is a system process; part of respiratory gaseous exchange by respiratory system
Aspect: biological process
Evidence codes: IEA electronic annotation

Genes annotated directly (3):
- BLOC1S6 (biogenesis of lysosomal organelles complex 1 subunit 6): involved in, IEA
- ECEL1 (endothelin converting enzyme like 1): involved in, IEA
- YWHAZ (tyrosine 3-monooxygenase/tryptophan 5-monooxygenase activation protein zeta): involved in, IEA
